Organism: Homo sapiens
Source: miEAA, miRTarBase mature

microRNAs (12):
- hsa-miR-129-5p
- hsa-miR-1976
- hsa-miR-3672
- hsa-miR-4421
- hsa-miR-4524a-3p
- hsa-miR-4797-5p
- hsa-miR-484
- hsa-miR-5007-5p
- hsa-miR-5699-3p
- hsa-miR-6748-3p
- hsa-miR-6864-3p
- hsa-miR-8055

microRNA set: IMPA2
